GO term: symbiont-mediated perturbation of host T-cell mediated immune response
Species: Candida tropicalis MYA-3404
Database: Gene Ontology annotations
Description: A process in which a symbiont alters or subverts the T-cell mediated immune response of the host organism. The host is defined as the larger of the organisms involved in a symbiotic interaction.
Identifier: GO:0052156
Synonyms: modulation by symbiont of host T-cell mediated immune response; perturbation of host T-cell mediated immune response; symbiont-mediated modulation of host cell-mediated immune response; symbiont-mediated perturbation of host cell-mediated immune response
Parent terms: is a symbiont-mediated perturbation of host immune response
Child terms with annotated genes: symbiont-mediated suppression of host T-cell mediated immune response (1)
Aspect: biological process
Evidence codes: IEA electronic annotation

Genes annotated directly (2):
- SAP9 (aspartyl protease): acts upstream of or within, IEA
- PRA1 (Pra1p): acts upstream of or within, IEA
